sodium ion transmembrane transport (GO:0035725)
Caenorhabditis elegans, WormEnrichr library GO Biological Process 2018

Set type: genes annotated to a Gene Ontology biological process

Genes (16):
- snf-5 (Sodium-dependent transporter snf-5)
- nkcc-1 (Solute carrier family 12 member 1;Solute carrier family 12 member 9)
- snf-11 (Transporter)
- F56F4.3 (Sodium-dependent dopamine transporter)
- snf-9 (Sodium-dependent nutrient amino acid transporter 1)
- snf-2 (Transporter)
- snf-7 (Transporter)
- snf-6 (Sodium-dependent acetylcholine transporter)
- snf-1 (Sodium: Neurotransmitter symporter Family)
- snf-3 (Sodium- and chloride-dependent betaine transporter)
- B0303.11 (Solute carrier family 12 protein B0303.11)
- mod-5 (Transporter)
- asic-1 (Degenerin-like protein asic-1)
- dat-1 (Sodium-dependent dopamine transporter)
- snf-10 (Transporter)
- snf-12 (Sodium-dependent transporter snf-12)
